Adult Glioblastoma
Homo sapiens, DisGeNET, all sources

UMLS: C0278878
Class: Neoplastic Process

Score 0.3 or more (2):
PTGS2, TP53

Score 0.1 to 0.3 (116):
BAG3, CPEB1, SERPING1, PTGS1, ADGRL4, IL16, ACTB, PARP1, AKT1, ALK, ATM, CCND1, BCL2, BRAF, TSPO, CASP3, CASP8, CAV1, CD44, CDK4, CDKN1A, CDKN1B, CDKN2A, CHI3L1, COL11A2,
CRK, MAPK14, CTNNB1, E2F1, EGF, EGFR, EPHB2, ERBB2, EZH2, FGF2, FOXM1, MTOR, GABPA, GFAP, GJA1, GLI1, HGF, HIF1A, TNC, IDH1, IDH2, IFNB1, IFNG, IGFBP2, IL1B,
IL6, CXCL8, IL13, IL13RA2, KDR, LGALS1, MCL1, MDM2, MDM4, MET, MGMT, MMP2, MMP9, MMP14, ABCC1, MSI1, NFE2L2, PDGFRA, PDGFRB, ABCB1, PIK3CA, PIK3CB, PIK3CD, PIK3CG, PLAU,
MAPK1, MAPK3, MAPK8, PTEN, PTN, RAC1, ROS1, CCL2, CXCL12, SOX2, SPP1, STAT3, TERT, TGFB1, TGFB2, TNF, VEGFA, VIM, WNT5A, CXCR4, AIMP2, TNFSF10, PROM1, MBD2, GRAP2,
OLIG2, CIB1, AHSA1, NES, TBC1D9, RNF19A, POLDIP2, CD274, SLC12A9, COL18A1, MIR137, MIR145, MIR21, MIR221, LOC110806263, H3P10

Score below 0.1, mostly text-mined (2410):
BAX, BMI1, CD34, CTSB, FOXO3, MSH6, HSPA4, IGF1, MSH3, NOTCH1, PKM, ZEB1, GDF15, HDAC6, MIR222, APEX1, APOE, CSF2, CCN2, CXADR, FGFR1, FN1, IL1A, MLH1, MYC,
MYCN, PPARA, STAT1, STAT5B, AURKA, THBS1, TNFRSF10B, ABCG2, YAP1, PRMT5, ATF5, PDCD4, SETD2, MIR34A, HOTAIR, ADM, AHR, ARR3, AXL, CASR, CD47, F3, PTK2B, GSK3B, H3-3A,
H3-3B, HSPA5, HSP90AA1, KIT, MT-CO2, PAX6, PLK1, PRKAR1A, SLC2A1, SMN1, SMN2, SPG7, TGFA, TLR4, NRP1, HDAC9, NR1I3, TRIM13, SIRT1, GLS2, AZIN2, GADL1, MIR10B, MIR203A, CXADRP1,
AKT2, ANGPT1, ANXA2, FAS, FASLG, AQP4, CA9, CCK, CDK1, CDC42, CTSL, EDN1, EPHA2, FOXO1, FLT1, GDNF, H2AX, HSPB1, IFNA1, IFNA13, IGF1R, IL4, ILK, ITGA5, LIG4,
MKI67, NF1, PCNA, PDCD1, POU5F1, PPARG, PRKCA, PRNP, PTPN11, RAD51, TTK, TXN, VDAC1, WEE1, HMGA2, BECN1, NR1I2, SPHK1, LILRB1, SMUG1, ACKR3, MIB1, MALAT1, MIR139, MIR210,
MIR29A, POU5F1P3, POU5F1P4, MTCO2P12, ALDH1A3, ANGPT2, XIAP, APRT, ATRX, CASP9, CCR5, KLF6, CSPG4, EDNRA, EGR1, GLS, GSN, HMGB1, HMOX1, HSF1, HSPA1A, HSPA1B, HSPB2, HTC2, ICAM1,
IDUA, CCN1, IL2, IDO1, ITGAV, L1CAM, MFAP1, MIF, NF2, NOTCH2, NT5E, NTSR1, PAEP, SERPINE1, PRKN, PLG, POLD1, RPS27, RRM2, CCL5, STAT5A, TACR1, TIMP2, TP53BP1, TFPI2,
HSPB3, KLF4, LRIG2, TACC3, NUDT21, KDM1A, LRIG1, BBC3, TMED7, TNFRSF12A, NANOG, BCL2L12, WNT3A, MPEG1, TICAM2, MIR182, MIR326, MIR146B, TMED7-TICAM2, ADARB1, ADRA1A, ADRA2B, JAG1, ALB, ASAH1,
ADGRB1, BDNF, BRCA1, BRS3, BSG, CALR, CD151, CDK6, CDKN2B, CEBPB, CHEK1, CLIC1, CREB1, CRYAB, CTSK, DNMT1, DRD2, DUSP1, ELAVL2, ELK1, EPHA3, EPO, ERCC1, ESR2, FGFR3,
FOLH1, GPR42, GRIA1, HMGA1, IFI27, IGFBP3, JAK2, KRAS, LEP, SMAD2, MAOB, MRC1, MXI1, NCAM1, NUCLEOLIN, NOS2, NUP98, OSM, PDGFB, PFKFB3, PGR, PRKAA1, PRKAA2, PRKAB1, MAP2K7,
PSMD9, PTK2, PTPRZ1, RBL2, RELA, ROCK1, SLC16A1, SNAI1, SOAT1, SOX9, SSTR4, STAT6, TAC1, TAFAZZIN, TFRC, TIMP1, TOP1, TOP2A, TP73, SLC7A5, USP9X, LGR5, ABCC3, RIPK1, ARHGEF7,
SQSTM1, SOCS3, SLC16A4, SLC16A3, LPAR2, ATG5, USP15, TUBB3, NDRG1, ZNRD2, CXCR6, DCTN6, STAG2, RALBP1, DSTN, FSTL1, WIF1, KLRK1, NT5C2, KCNH4, HPGDS, ADGRE2, NOX4, RMDN3, TNFRSF19,
SPHK2, NDRG2, WNK1, TRPM8, LIN28A, TET1, CD276, MTDH, PRRT2, KCNH8, MIR134, MIR141, MIR143, MIR144, MIR148A, MIR155, MIR195, MIR7-1, MIR7-2, MIR7-3, MIR338, MIR340, MIR485, MNX1-AS1, MAGED4,
KLRC4-KLRK1, H3P23, SERPINA3, ANG, APAF1, BIRC3, APP, ARRB1, ASCL1, BCAT1, BMP4, BMP7, KLF9, BTK, BUB1, DDR1, CALCR, CALM1, CALM2, CALM3, CAPG, CCND3, CD9, ADGRE5, CDH11,
CMA1, CNR1, COX8A, CSF1R, DGKA, DECR1, DMBT1, EMX2, ENG, EPAS1, ERBB3, ERBB4, ESRRB, F2R, EFEMP1, FDPS, FLT3LG, FOS, FOSB, FUS, GAPDH, GHRH, GLB1, GLI2, GLUL,
GRIA2, GSTP1, HLA-G, HOXA9, IKBKB, IL17A, CXCL10, INPPL1, IRS1, JUN, KPNA2, LGALS3, LIMK1, SMAD3, MDK, MMP3, MSH2, MTAP, NEDD9, NEFL, NFKB1, NFKBIA, NPM1, NTRK1, NTS,
SLC67A1, P4HB, PAK1, PDK1, PECAM1, PIM1, PIK3R1, PIN1, PLAUR, PML, PMS2, POLE, PTPA, PRKCB, PRKCI, PROX1, PTBP1, PVR, RAF1, REST, RNASE3, S100B, SATB1, SH3GL2, SKP2,
SLC12A2, SLC22A3, SNAI2, SMARCB1, SOD2, SOS1, SPARC, SRC, STC1, SYT1, ADAM17, TEAD1, TEP1, TGM2, TNFAIP3, TRAF2, TRPM2, TWIST1, UQCRFS1, USP1, VCAM1, VEGFC, WT1, XIST, XRCC3,
LZTR1, RECK, EIF3B, KAT2B, APLN, NTN1, WTAP, IKBKE, HDAC4, AKT3, BCL2L11, ABCB6, NAMPT, TRIM3, PDPN, KHDRBS1, PDCD10, KDM6B, DICER1, SIRT3, HEY1, CDK20, CORO1C, SLC7A11, WWTR1,
LAT, DKK3, MCAT, SGSM3, MCTS1, EEF2K, NOP53, IL22, ANGPTL4, PHF20, TRPV2, MPC1, RTEL1, DLL4, TRPM7, ALKBH5, FBXW7, AJAP1, METTL3, GOPC, SEMA6A, NTN4, GAS5, GOLPH3, GORASP1,
FTO, SLC52A2, MUL1, MAGED4B, TRIM8, SESN2, TCHP, BEX2, ORAI1, ATP23, LRIG3, PWAR1, CBLL2, CAVIN1, SLC9A9, LINC01194, MIR125A, MIR126, MIR142, MIR149, MIR154, MIR18A, MIR181C, MIR183, MIR197,
MIR205, MIR219A1, MIR223, MIR224, MIR296, MIR29B1, MIR31, XRCC6P5, MIR330, MIR451A, MIR454, LINC01672, COMMD3-BMI1, A1BG, ABCA1, ABL1, ACTG1, ACTG2, ACTN4, ADAM10, ADARB2, ADCYAP1R1, AEBP1, APLNR, AIF1,
ALCAM, ALDH3A1, ALOX5, AMFR, ANXA5, ANXA7, APC, AREG, RND3, STS, ATP7B, ATR, BCL2L2, BCL6, BMP2, BUB1B, VPS51, CAPN2, CAST, CASP7, CAT, KRIT1, CCNB1, CCNE1, ENTPD1,
CD40, CD68, CD70, SEPTIN7, CDC20, CDH2, CDK2, CDKN3, CHD4, CKB, CLN3, CCR3, COL3A1, CPOX, CSF3, CTAG1B, CYP19A1, CYP27B1, DAXX, DBI, DCN, DCT, DCX, GADD45A, DES,
DHCR24, NQO1, DLD, DNMT3A, DOCK1, DPYSL2, DRD5, DSC3, DTX1, DUSP2, DYRK1A, E2F3, E2F5, ECT2, S1PR1, EDNRB, EFNB3, EIF4EBP1, EIF5A, ELF4, MARK2, EMP1, EMP2, EMP3, EPHA1,
EPHA4, ERN1, ESR1, ETS2, FAAH, FABP7, FAP, FAT1, FCGR2B, FGF13, FKBP4, FKBP5, FOXG1, FRZB, G6PC1, SLC37A4, GAB1, GAS1, GATA3, GATA4, GBP1, GLI3, GMFB, GNRHR, GPI,
GRN, GRP, GRPR, GSR, GSTT1, GTF2H1, HDAC1, HELLS, HK2, HMMR, HNRNPA2B1, HOXA@, HOXA10, HOXB2, HOXB7, HOXB8, HOXC6, HP, HPR, PRMT1, HTR7, ID1, IGF2, IGFBP7, IL2RA,
IL4R, CXCR1, CXCR2, IL10, ING1, ITGA6, ITGA7, ITGB4, JUNB, JUND, KCNH2, KPNB1, LAMC2, LCN2, LDLR, LEPR, LIF, LYN, MARCKS, MC4R, CD46, MEFV, MMP1, MPL, MSN,
MST1, NUDT1, MTTP, NAP1L1, NBN, NEDD8, NELL1, NEO1, NFATC2, NOS1, NRAS, PRDX1, ENPP1, PGF, PKD1, PPIA, PRKD1, PRKDC, MAPK9, MAP2K1, MAP2K6, KLK6, PTPN12, NECTIN1, RAP1B,
PLAAT4, RB1, KDM5A, RECQL, RET, TRIM27, RFX1, BRD2, SNORD15A, ROBO1, RPS15A, RSU1, S100A1, S100A9, S100A10, S100A11, SAA1, CCL3, CCL8, CCL11, SELP, SFRP4, SGK1, SHC1, SIAH1,
SLC2A3, SLC3A2, SNCA, FSCN1, SOD1, SOX3, SOX4, SPAST, SPINT1, SREBF1, ST13, STIM1, SULT1A1, TEK, TERF1, TFAM, TGFBI, TGFBR2, THY1, TM7SF2, TNFRSF1A, TRAF6, SUMO1, UCN, UGCG,
EZR, TRPV1, VTN, WIPF1, XPO1, XRCC1, YY1, SEMA3B, TFEB, TUSC3, USP5, KMT2D, YEATS4, MIA, AXIN1, AXIN2, FZD6, FZD7, RAD54L, PIK3R3, PSMG1, SOCS1, PEA15, TRADD, MBTPS1,
TNFRSF6B, TNFRSF11A, TNFRSF10C, TRIM24, IL18R1, CFLAR, OSMR, ARHGEF2, LGI1, AURKB, NOLC1, MSC, AIMP1, ADGRG1, ASIC3, CD163, NHERF1, COX5A, GGPS1, FHL5, ROCK2, NAPSA, CXCL14, KMT2B, MVP,
DPP3, OPTN, G3BP1, EBI3, CCNO, TUBA1B, VAV3, MERTK, VAT1, SEMA3C, AGR2, MRPL28, POSTN, IGF2BP2, SPINT2, EBP, NEU3, PPP1R13L, HPSE, MALT1, SUB1, STIP1, METAP2, SLC27A3, RIPK3,
TENT4A, ADAMTS5, PTPRT, PTP4A3, FAM107A, CHEK2, ACOT7, TUSC2, OIP5, RAB3GAP1, SNW1, MPRIP, PLEKHM2, PHLPP1, BRD4, CBX7, MACF1, CLEC5A, BACE1, SSBP2, NUP62, ARHGEF26, CHTOP, TES, POLL,
NOB1, NXT1, PYCARD, RMC1, SMARCAL1, ASCC1, EXOSC3, GAL, RMDN1, ING4, DCTN4, LEF1, POLK, RNF138, DCDC2, GDE1, SRRT, WWOX, INPP5K, SHC3, TLR9, ERRFI1, XAF1, TET2, ELOVL2,
CEP55, NEIL3, MEG3, POMGNT1, CHD7, SYBU, NLRP2, VPS11, PBK, LINC00470, SLC2A4RG, PDXP, TIGAR, PREX1, ARHGAP21, NGB, LRRC4, HHIP, NDRG4, CAMKMT, SPHKAP, PPP1R2C, ARHGAP24, IMMP2L, RNF135,
SNORD35B, RIOX2, SNORD14B, SNORD14C, SNORD14D, SNORD14E, DNER, AGAP2, PRAP1, SPPL3, CD109, CCDC26, GSC, PDIK1L, RMDN2, TET3, HOXA11-AS, CTAG1A, SHPRH, ASPM, ACTBL2, MACC1, MIRLET7B, MIR106A, MIR10A,
MIR127, MIR132, MIR146A, MIR152, MIR17, MIR186, MIR190A, MIR20A, MIR204, MIR23A, MIR27A, MIR299, MIR29B2, MIR29C, MIR30A, MIR30B, MIR34C, MIR96, MIR99A, MIR17HG, PIM3, POTEKP, MIR135B, MIR331, MIR339,
MIR370, MIR196B, MIR378A, MIR425, MIR20B, MIR181D, MIR503, MIR486-1, POTEM, UCA1, MIR622, MIR663A, MIR744, MIR873, LOXL1-AS1, MIR3189, BCL2L2-PABPN1, MNS16A, H3P9, H3P40, AAVS1, ABO, ACACA, ACACB, ACAT1,
ASIC1, ACP1, ACP3, ACTC1, ADA, ADCYAP1, ADD3, AGRP, AGT, AGXT, AHSG, ALDH1A1, AKR1B1, AMH, ANCR, APLP2, APOA1, AQP8, AQP9, AR, ARF1, ARF4, ARG1, ARG2, RHOC,
ARHGAP1, BMAL1, ART1, ASL, ASS1, ATF1, ATP1A1, ATP1A3, ATP1B2, ATP2A2, ATP5F1A, ALDH7A1, ATP5F1B, ATP7A, BACH1, BAD, ADGRB3, BAK1, BCAT2, BCHE, BCL2A1, BCL2L1, BCL3, BCR, BDKRB1,
BMP1, BMPR1B, BMX, BNIP3L, DST, BRCA2, BTC, BTG1, C4BPA, ZNHIT2, CA12, CAD, CAMK2B, CAPN1, CASP1, CASP2, CAV2, RUNX2, RUNX1, RUNX3, CBL, SERPINH1, CBS, CCNA2, CCND2,
CCNG2, CCT6A, CD1C, CD3D, CD14, CD19, CD22, CD28, CD86, CD33, CD38, CD58, CD63, CD69, CDC25A, CDH1, CDH5, CDH13, CDK3, CDK5, CDK7, CDK9, CDO1, CDS1, CDSN,
CDX2, CEACAM5, CEBPD, CFTR, CEACAM3, CEACAM7, CHRM3, CLCN3, CLU, CLK2, TPP1, CLTC, CCR1, CCR6, CNP, CNTF, COL4A1, COX5B, COX7A2, CP, CLDN4, CPT1A, CRH, CRMP1, CRP,
CRYZ, CSE1L, CSNK1E, CSNK2A1, CSNK2A2, CST3, CTAA1, CTBP1, CTH, CTLA4, CTNNA1, CTNND1, CTSD, CTSG, CTSS, CUX1, CX3CR1, CYB561, CYBB, CYC1, CYP2B6, CYP2E1, CYP4B1, CYP17A1, CYP27A1,
DAB1, DAPK1, DBH, DBT, ACE, DDIT3, DDX6, DHPS, DIAPH1, DIO1, DIO2, DLG3, DLX2, SARDH, DNM2, DPP4, SLC26A3, RCAN1, HBEGF, DUSP6, DVL3, E2F2, E2F6, ECE1, TYMP,
ECHS1, EDN3, EEF1B2P2, EIF4E, EIF4G2, SERPINB1, ELK4, ELN, ENDOG, ENPEP, EP300, EPS8, ERCC2, EREG, ERG, ESD, ETS1, ETV2, ETV4, F2, F2RL1, F9, F10, FABP4, FABP5,
FANCA, FBP1, FCGR2A, FDXR, FECH, FEN1, FGF9, FGFR4, FHIT, FHL1, FHL2, VEGFD, FOXD1, FOXC2, FLNB, FLT4, FMOD, FPR1, FTH1, FTL, GAST, FUT4, FYN, FZD2, XRCC6,
GABPB1, GABRA1, GATA6, GCH1, GDF2, GHRHR, GJA3, GCLC, GCLM, GLUD1, GLUD2, GML, GNRH1, GOLGA4, GPD1, GPM6B, CCR10, CXCR3, GPR26, GRK5, MKNK2, GRIA4, GRM2, CFH, HGFAC,
NRG1, HLA-C, MNX1, HLA-DRA, HLA-E, HMGB2, HMGB3, HMOX2, NR4A1, FOXA1, HNRNPC, HNRNPL, HNRNPU, HOXA11, HOXA13, HOXB@, HOXB1, HOXB3, HOXB4, HOXB5, HOXB6, HOXB9, HOXC9, HOXC10, HOXD10,
HPCAL1, HPGD, HRAS, HRG, PRMT2, HES1, HSPA8, HSPG2, NDST1, IARS1, ID2, ID4, IGFBP4, IGFBP6, RBPJ, IGSF1, IL1RN, IL11, IL15, IMPDH2, INPP5B, INSM1, INSR, EIF3E, IRF1,
IRF3, IRF5, ISG20, ITGA2, ITGA2B, ITGA4, ITGA9, ITGAE, ITGAM, ITGB5, ITGB8, ITIH4, JAG2, ANOS1, KCNH1, KCNJ3, KIF5B, KIF5C, KLRC3, KIF11, LAG3, LAMA2, LAMA5, STMN1, LASP1,
LCN1, LCP2, LDHA, LGALS8, LMNA, LNPEP, LOX, LRP1, LRP6, LSS, TACSTD2, MXD1, SMAD1, SMAD4, SMAD7, MAGEA1, MAOA, MAP1B, MAP2, MATK, MAZ, MBP, MAP3K1, MGAT1, MGAT5,
MGP, CD99, CXCL9, MIP, MAP3K11, KMT2A, AFDN, MME, MMP12, MMP15, MMP16, MMP19, CD200, MPP1, MPST, MSMB, MST1R, MSX1, RNR2, MTRR, MUC4, MYB, MYBL2, MYBPH, MYH2,
MYO1C, MYT1, NAB2, NCK1, NDN, NEK2, NELL2, NEU1, NFATC1, NFIA, NFIB, NGF, NINJ1, NME2, NME3, NNMT, NOP2, NOS3, NOTCH3, CCN3, NOVA1, PNP, NPPA, YBX1, ROR2,
NUCB2, OCA2, OCRL, OPCML, OPRL1, OPRM1, OXTR, P2RX7, PCSK6, PAFAH1B1, PAM, REG3A, PAX5, PAX7, PCBP2, PCDH8, CDK18, PDE1C, PDE4A, PDE4D, PDK3, PDK4, SERPINF1, PFKFB2, PFKFB4,
PFKM, PFN1, PGK1, SERPINB6, SERPINE2, SERPINI1, PIK3C3, PIK3R2, PIP4K2A, PITX1, PKD2, PLA2G4A, PLD2, PLEC, PLEK, PLOD2, PLP2, PLXNA2, PNOC, POU1F1, POU2F1, PPID, PPP1CA, PPP1R1A, PPP2R5E,
PPT1, PRELP, SRGN, PRKCE, MAPK11, MAP2K3, EIF2AK2, PRL, PRODH, LGMN, RELN, PSD, PSG2, PSMB4, PSMB9, PSMC6, PSMD12, TAS2R38, PTCH1, PTGDS, PTGFRN, PTHLH, PTPN1, PTPN2, PTPN3,
PTPN6, PTPN14, PTPRF, PTPRZ2, PXN, RAC2, RAC3, RAD51B, RAN, RANBP2, RAP1A, RARA, RARG, RARRES2, RASA1, RASGRF1, RBBP4, RDX, REN, UPF1, DPF2, REV3L, RFC4, RPL5, RPL17,
RPL36A, RPS3, RPS6, RPS6KA3, RPS6KB1, RPS15, RRAD, RTKN, SORT1, S100A4, S100A8, TSPAN31, SAT1, SCNN1A, SCO1, SRL, CCL4, CCL18, CCL20, CXCL6, CXCL11, SDCBP, SETMAR, SFRP1, SRSF3,
SCG5, SGTA, ITSN1, SH3GL3, ST6GAL1, ST8SIA1, SIX3, SKI, SLAMF1, SLC1A1, SLC1A3, SLC1A5, SLC3A1, SLC4A1, SLC5A2, SLC5A5, SLC6A8, SLC8A2, SLC7A4, SLC9A1, SLC12A3, SLC12A4, SLC18A1, SLC20A1, SLN,
SMARCA1, SMARCA2, SMARCA4, SMO, SNAPC2, SNRPB, SNRPN, SOX1, SOX5, SOX11, SP1, SP100, SPAG4, SRPK1, SST, ST2, STAT2, STK11, ABCC8, SYP, TAT, TBX2, TCF4, HNF1A, TCP1,
TRBV20OR9-2, CRIPTO, CRIPTO3, TDO2, PRDX2, TERF2, TF, NR2F2, TIMP3, TIMP4, TLE1, TLR1, NR2E1, TSPAN8, TMPO, TMSB4X, CLDN5, TPI1, TPM3, TPR, CRISP2, HSP90B1, TRAF1, TRH, CCT3,
TRIP6, TRP-AGG2-6, TRPC6, TSC1, TSC2, TUB, TNFSF4, TYK2, TYMS, TYROBP, UNG, USP4, USF1, UTRN, KDM6A, VCL, VCP, VDR, VEGFB, VGF, VIPR1, VWF, WNT2, WNT7B, WNT10B,
YWHAG, YWHAZ, ZFP36, CNBP, ZBTB35, ZNF217, DAP3, BTG2, USP7, ST8SIA4, DEK, CCDC6, ADAM12, FOSL1, AKAP1, DPF1, TAM, BAS, SMC1A, H4C9, CDC7, FZD4, H4C1, H4C4, H4C6,
H4C12, H4C11, H4C3, H4C8, H4C2, H4C5, H4C13, H4C14, MAD1L1, SPARCL1, NR0B2, CUL1, FOXN1, CDC42BPA, GPR65, PARG, ITGA10, DGKZ, API5, BHLHE40, CDC14B, DEGS1, DENR, PLPP1, PLPP3,
STC2, DCHS1, NUMB, TNKS, IRS2, EIF3A, VAMP8, ADAM19, RNMT, TNFSF14, TNFSF13, TNFSF12, ADAM23, CD164, RIPK2, CDKL1, IQGAP1, NRP2, CCN4, HDAC3, ALKBH1, ASAP2, SYNJ1, IER3, SYNJ2,
KYNU, BTRC, USP13, TRPA1, CH25H, PKD2L1, CCRL2, UBA3, SPAG9, SLC7A7, SYT7, DIRAS3, PKMYT1, SART1, FCGR2C, NMI, INA, PDLIM1, AIFM1, CBFA2T2, NEURL1, EXO1, DGKI, BUB3, HACD1,
DLGAP1, STK17A, PIWIL1, GPR37L1, GPR55, SOCS6, NREP, TGM5, SLIT2, ADIPOQ, SLC22A8, RECQL4, FADS2, NCR2, NCR1, QKI, AIM2, MAP4K4, EIF2AK3, EIF4E2, ADAMTS4, TBPL1, TMEM59, POLR1C, TP53I3,
BCAR1, NCOR2, MICAL2, EIF5B, PHF14, ESPL1, SEMA3E, DOCK4, PCLAF, PIEZO1, MTSS1, RB1CC1, SPATA2, ARHGEF11, TRIM14, MELK, ZEB2, GAB2, CEP350, UBAP2L, ARNT2, KIF14, USP3, NR1D2, HNRNPDL,
PTBP3, SCO2, HDAC5, PDCD6, FRAT1, CHAF1A, PARP3, ABCC5, DNM1L, PPIF, ARL4C, PDIA6, TRAP1, CEBPZ, TRIM28, ATP6AP2, TENM1, RNF41, CALCRL, MPZL2, MSLN, SPRY1, RAMP3, PAK4, DLEU1,
SEMA3A, IRF9, TUBB4A, DLC1, MYL9, RACK1, PIAS3, TUBGCP3, RBM14, C1D, MCRS1, HAX1, FST, ZBTB18, EIF3M, HOXB13, CAP1, CREB3, SEMA6B, KAT5, HYOU1, ATG7, RNASEH2A, ANP32B, PROCR,
ARFGEF2, ARFGEF1, CCT7, CCT2, SORBS1, PDLIM5, TXNIP, RASL10A, CELF2, CTCF, CD226, TNFSF13B, NFAT5, TCFL5, PLK4, MAP3K2, CHL1, ZMYND11, GJB6, TUBGCP2, CYP46A1, FGL2, SMR3B, MRPS30, PPARGC1A,
BRD8, PAPOLA, RAB40B, COPS6, SLC38A3, IL24, TLK2, DEPP1, TRIOBP, CD160, KIF3A, TREH, FZD10, POLG2, ZHX1, KLF8, VSIG4, PDAP1, CBX3, CHSY1, MMRN1, CD93, ATF6, SIRT2, SCAP,
DKK1, CCT5, DAAM1, WDTC1, MYT1L, SMG1, SWAP70, ARHGAP26, MAST2, SSPOP, CIC, DIP2A, PHLDB1, ATG4B, JMJD6, PLCB1, CAMTA1, ATMIN, SYNM, DOCK9, HAUS5, PPP1R13B, PUM2, TNS2, SIRT5,
RYBP, TARDBP, ANGPTL2, PHF3, TRAM1, SEC61G, TNFRSF13B, SUZ12, SRRM2, MAPK8IP2, ATP6V0A2, WBP2, LPAR3, RIGI, PATZ1, DAPK2, LY96, PPP1R15A, CADM1, BCL2L13, KIF4A, HECTD1, PRKD2, MPC2, RWDD3,
ADGRA2, ULK3, SNED1, CHD5, RAI14, PHF19, DGCR5, HSPB8, NUPR1, SNORD48, HBP1, PABPC1, NOX1, FOXP1, B3GAT1, EIF2AK1, SIGLEC9, IL17B, SERP1, HPLH1, RND1, RBMS3, BHLHE22, ANGPTL3, UBE2S,
RABGEF1, CDH19, TRIB2, HIPK2, CTNNA3, UHRF1, PSAT1, ERVW-1, TAX1BP3, DELEC1, IL20, ASAP1, F11R, STMN3, FOXP3, PI15, NDUFA13, NUSAP1, MZB1, GOLM1, SLC15A3, SLC25A37, CHST15, ANGPT4, CRLF3,
CSAD, AMOTL2, LCMT1, SIRT6, HDAC7, NLK, ERAP1, LRP1B, S1PR5, DUOX1, NANS, TREM2, TERF2IP, NLGN3, RIN2, ATAD2B, CCHCR1, EGLN1, PPP1R12C, FOCAD, TESC, TUG1, PID1, EPN3, FEZF2,
ANO1, MTPAP, APPL2, STEAP3, ADI1, ZNF654, DRAM1, SLC39A9, LAPTM4B, HJURP, TMEM176A, ASIC4, HIF1AN, NSUN5, WDR11, HHAT, TDP1, RIOK2, ACSS2, RCC2, GKN1, PRMT8, DIABLO, EIF5A2, POLE4,
MUC13, RAD18, DPYSL5, PNO1, DHX33, PMEPA1, AKR1B10, SLC17A7, AVEN, PLXDC1, SLURP1, SALL4, ZMIZ1, MCOLN1, GFOD3P, VANGL2, SCYL1, BIRC6, GPR158, SRGAP1, PCDH10, MRTFA, TSHZ3, ANKRD36B, MARK4,
SUGP1, POLD4, C6orf47, PTBP2, CXCL16, IL22RA1, IL21, LGR6, SAV1, NIF3L1, MIIP, BCAN, RNF123, ELMO2, TNN, TINAGL1, IFIH1, ROBO3, TENT4B, ARHGEF28, SOX17, NFKBIZ, CREB3L2, GINS3, NIBAN2,
MRPL41, MARCKSL1, GATM, WNK2, DUSP26, GGCT, AHNAK, ATG9A, CARD14, TRIM48, MAPKAP1, MMP28, FA2H, BRCC3, FSD1, BHLHE41, NOX5, ULBP3, TCTN1, GALNT14, DYNC2H1, VTCN1, RTL10, RIOX1, ZFHX4,
SLTM, BAALC, L2HGDH, WLS, NAA25, PANK2, ORAI2, TRIM45, CPEB4, ULBP1, DNAJC5, PDCD1LG2, ZNF436, HM13, SLC38A1, VOPP1, ACTL8, NECTIN4, DEFB126, DIAPH3, MAP1LC3B, NUAK2, VANGL1, MED25, EMC6,
MXD3, DOHH, SOX7, FERMT3, CRISPLD2, TLCD3B, RIOK1, USP26, FSD1L, TMPRSS13, KAT8, PPP1R1B, USP48, MAF1, RHBDD1, HSDL2, ING5, PHF6, BRMS1L, AKT1S1, HOPX, MAK16, SPZ1, ADGRE3, GLIS2,
KDM2B, PCGF1, FOXD2-AS1, HAVCR2, AJUBA, SNHG7, ALG2, NKD1, DOCK7, LMLN, DUOXA1, PYGO2, PLXNA4, SLFN11, NLRP12, NEK9, SLC38A5, MARCHF9, IGSF8, FOXP2, CYTOR, CMTM1, LINC00313, TRIM9, MIR155HG,
CYGB, C1QTNF1, TSGA13, CTHRC1, BATF2, LRG1, THEM4, MRGPRX3, MRGPRX4, H4C16, ALKBH2, LGMNP1, NAA30, CMTM3, MSI2, CPT1C, PLK5, UHMK1, CIMAP3, NMS, TMEM18, FBLN7, NEU4, IL31RA, SLCO6A1,
EGFLAM, GPR151, TAAR1, TMEM71, UPRT, GATA5, PIWIL4, PRIMA1, IL34, DIRAS1, SIK1, PPP1R1C, CREBRF, FBXO16, MIR124-1HG, SLC7A13, PRUNE2, SLFN5, OXER1, RNF168, ANO6, TXLNA, CRTC2, PDE12, CMYA5,
PRSS55, FOLH1B, SKA1, HEPACAM, FOXK1, GPRC6A, SLC35F1, SEMA3D, EBF3, IGFBP7-AS1, MCOLN2, PTF1A, GK5, ANKS4B, NCR3, MRGPRX1, SBF2-AS1, LINC01579, LOC283731, NEK8, LINC00663, STPG4, TUSC7, HOXA-AS2, TUSC1,
CELIAC2, SNAI3, MGR3, HSR, STING1, FREM2, ZFP57, SEPTIN14, H3P44, SOX2-OT, NUP43, FOXD4L4, GSTK1, ASPG, LHFPL3, LINC-PINT, CEP85L, C12orf75, TIPE3, C1QTNF8, LINC01446, SOHLH1, ERVFRD-1, MIRLET7D, MIRLET7E,
MIRLET7G, MIR100, MIR122, MIR125B2, MIR130B, MIR15B, MIR181A2, MIR184, MIR191, MIR193A, MIR198, MIR19A, MIR200B, MIR200C, MIR206, MIR212, MIR214, MIR217, MIR22, MIR25, MIR30C1, MIR30C2, MIR30E, MIR93, TNFSF12-TNFSF13,
EIF2AK4, MIAT, AQP7P3, VN1R17P, GPR166P, MIR302B, MIR302D, MIR342, MIR373, MIR375, MIR376A1, MIR379, MIR381, MIR422A, CLEC18B, MIR449A, H4C15, MIR363, MIR431, MIR409, MIR491, MIR520A, MIR520B, MIR518B, MIR519D,
MIR517C, MIR500A, MIR504, MIR505, HAS2-AS1, LEF1-AS1, CRNDE, WIPF3, LINC02604, NORAD, SNHG20, H3P38, MIR542, SNORD76, MIR559, MIR562, MIR564, MIR577, MIR579, MIR582, MIR589, MIR590, MIR595, MIR598, MIR603,
MIR610, MIR613, MIR630, MIR641, MIR656, POTEF, NBAT1, SNHG9, LUZP6, MIR758, CDKN2B-AS1, MIMT1, MIR300, MIR877, MIR374B, MIR940, MIR708, MIR885, MIR297, AGAP2-AS1, KIR2DS2, CD24, MIR1224, MIR1225, MIR513C,
MIR1468, MIR1275, MIR1288, MIR1270, MIR1238, MIR1179, MIR1908, MIR3666, MIR3908, GAPLINC, LOC100505909, HOTAIRM1, TRG-AS1, LINC01132, ADAMTS9-AS2, RPL17-C18orf32, MIR4516, MIR4484, MIR4758, MIR4429, PCAT1, HIF1A-AS1, HOXB-AS1, LINC-ROR, COMETT,
SAMMSON, HMMR-AS1, UBE2R2-AS1, MIR6798, SIK1B, TPTEP2-CSNK1E, PERCC1, FOXD1-AS1, H3P30, H3P5
